Organism: Homo sapiens
Source: ENCORI (starBase), predicted sites supported by Argonaute CLIP-seq

Targets (1194):
AAK1, AASDHPPT, ABCC4, ABCD3, ABCE1, ABHD17C, ABL1, ABL2, ABLIM1, AC004593.2, AC006064.6, AC012254.2, AC068831.6, ACADSB, ACAP2, ACTN1, ACTR2, ACTR3B, ACVR1, ACVR1B, ADAMTS1, ADAMTS9, ADAR, ADARB1, ADCY6,
ADCY7, ADCY9, ADD3, ADIPOR2, ADM, ADRB1, AFF1, AFF4, AGFG1, AGO1, AGPAT5, AHCYL1, AHR, AHRR, AHSA1, AIF1L, AK2, AL096711.2, AL358472.7, AL592490.1, ALCAM, ALDH1L2, ALDH9A1, AMER1, AMER2,
AMOT, AMOTL1, AMOTL2, ANGPT2, ANKRD13A, ANKRD40, ANKRD46, ANKRD50, ANLN, ANO6, ANP32E, AP000356.5, AP001931.2, AP1G1, AP1M1, AP3M2, APAF1, APC, APP, APPL1, AQP3, ARF1, ARF3, ARFGEF2, ARHGAP21,
ARHGAP26, ARHGAP29, ARHGEF11, ARHGEF6, ARID5B, ARIH1, ARL10, ARL6IP1, ARL8B, ARNT2, ARPP19, ASCC3, ASPH, ATF7IP, ATG5, ATL1, ATL3, ATP11A, ATP1B1, ATP2A2, ATP2B1, ATP2B4, ATP5PB, ATP6V1B2, ATP6V1C1,
ATP8A1, ATRN, ATXN1, ATXN10, ATXN1L, AZIN1, B2M, B4GALT1, B4GALT5, BACH1, BAG5, BCAT1, BCL10, BCL2L2, BCL7A, BCL9L, BCOR, BHMT2, BICD2, BIRC3, BLCAP, BMP2K, BNIP3L, BPNT2, BRI3BP,
BRWD1, BRWD3, BSG, BTBD1, BTBD7, BTG3, BUB3, C12orf76, C1orf216, C5orf24, C8orf33, CADM3, CALD1, CALM1, CAMK2D, CAMKK2, CAMSAP2, CAMTA2, CARD8, CBFA2T2, CBL, CCDC186, CCDC6, CCDC88A, CCDC93,
CCN2, CCND1, CCND2, CCNL2, CCNT2, CCSER2, CCT2, CD200R1, CD276, CD47, CD93, CDC14B, CDC23, CDC37, CDC50A, CDCA4, CDCA5, CDH11, CDH5, CDH6, CDK10, CDK17, CDK6, CDKN1B, CDV3,
CEACAM1, CEMIP2, CEND1, CENPB, CENPQ, CENPX, CEP55, CFAP97, CGGBP1, CHD2, CHD7, CHD9, CHIC1, CHKA, CHMP1B, CHMP3, CHN2, CHTOP, CIPC, CKAP4, CLASP2, CLDN11, CLIC4, CLN6, CLNS1A,
CLSTN1, CLTA, CLTC, CMTM6, CMTM7, CNEP1R1, CNIH1, CNN3, CNNM1, CNOT2, CNOT6, CNOT6L, CNOT9, CNST, CNTNAP1, COL12A1, COL1A1, COX15, COX7C, CPD, CPEB2, CPEB3, CPEB4, CPSF4, CRAMP1,
CREB3L2, CREB5, CREBRF, CREBZF, CREG1, CRIM1, CRK, CRY2, CRYBG1, CSDE1, CSNK1A1, CSNK1G1, CSNK2A1, CST3, CTBP1, CTNND1, CTSD, CTTN, CUX1, CYB5B, CYFIP2, CYLD, CYP1B1, CZIB, DCAF12,
DCLK1, DCP2, DCTN5, DCUN1D4, DDAH1, DDIT4, DDX17, DDX21, DDX3X, DENND6A, DENR, DGCR2, DHX36, DIAPH1, DIAPH2, DIPK2A, DIRAS2, DKK3, DNAJA2, DNAJB6, DNAJB9, DNAJC5, DNM3, DNMT1, DOCK4,
DOK6, DPF2, DPP10, DPP8, DPY19L1, DPY19L3, DSP, DSTYK, DTX4, DYNC1LI2, DYNLT3, E2F1, E2F3, E2F7, EBAG9, EEA1, EEF1A1, EEIG1, EEIG2, EFCAB14, EFEMP1, EFNB2, EFR3B, EGFR, EIF1AX,
EIF4A2, EIF4EBP2, EIF5, ELAVL1, ELAVL2, ELL2, ELOVL2, ELOVL7, EML4, EMSY, EN2, ENO2, ENPP4, ENSA, ENTPD6, EPAS1, EPB41, ERC1, ERG, ERGIC1, ESR1, ESRP1, ETNK1, ETS1, EXOC4,
EXOC5, EXTL2, F3, FAF2, FAM168B, FAM171A1, FAM217B, FAM219A, FAM241A, FAM3C, FAM76B, FAR1, FAT1, FBN1, FBN2, FBXL18, FBXO33, FBXW11, FEZ2, FHIP2A, FJX1, FLOT2, FLRT3, FNBP1L, FNDC3B,
FNIP2, FOSL2, FRMD6, FRS2, FRY, FRYL, FSCN1, FTH1, FYTTD1, FZD5, FZR1, G3BP1, GABARAPL2, GALNT7, GAN, GAPVD1, GAS7, GASK1B, GATD1, GCA, GDI2, GFPT1, GJA1, GLB1, GLCCI1,
GLI3, GLRX5, GLS, GLUL, GNA13, GNAQ, GNB1, GNB4, GNPNAT1, GOLGA3, GOLGA7B, GOLPH3, GON4L, GORASP2, GOT1, GPATCH8, GPC4, GPD2, GPM6B, GPX3, GRB2, GRIA1, GRIA2, GSE1, GTF2E1,
GTPBP2, GXYLT1, H1-0, H3-3B, HACD2, HAS2, HAUS6, HDHD2, HECA, HELZ, HEY1, HGSNAT, HIC2, HIF1AN, HIPK1, HK2, HLF, HMGCS1, HMGN3, HNRNPA3, HNRNPDL, HNRNPF, HNRNPH1, HNRNPK, HOXA5,
HOXC11, HOXD10, HP1BP3, HPCAL1, HS6ST2, HSDL1, HSPA13, HSPA2, HSPA5, HYOU1, IFNAR1, IFNAR2, IFRD1, IFT46, IGF1R, IGF2BP3, IGFBP5, IKZF5, IL21R, IL4R, IL6ST, ILRUN, INHBA, INPP5F, INSIG1,
INSIG2, INTS15, INTS2, IPO5, IPO9, IQGAP1, IREB2, IRS2, ITGA2, ITGA3, ITGB3BP, ITM2B, ITPR3, ITPRIPL2, JADE1, JAG2, JAZF1, JDP2, JMY, JPT1, KATNAL1, KBTBD2, KCMF1, KCND2, KCNJ3,
KCTD13, KCTD16, KCTD20, KCTD9, KDELR2, KDM4A, KDM7A, KIAA0232, KIAA0408, KIAA0930, KIF21A, KIF2A, KIF3B, KITLG, KLF10, KLF3, KLF7, KLHDC10, KLHL2, KLHL24, KLHL28, KLHL42, KLHL9, KPNA3, KPNA4,
KPNA6, LAMA2, LAMP2, LAMTOR5, LANCL1, LARP4, LARP4B, LASP1, LCLAT1, LCOR, LDB3, LDHA, LDLR, LDLRAD3, LEMD3, LEPROT, LETMD1, LHFPL6, LIN28A, LIN28B, LIN54, LIN7C, LIN9, LITAF, LMAN1,
LMBR1, LONRF1, LONRF2, LPGAT1, LPL, LPP, LRIG2, LRPAP1, LSM11, LUZP1, LYPD6, LYRM2, LYSMD3, LZTS3, MAGED2, MAGI1, MAL2, MAN1A2, MAP1B, MAP2K1, MAP2K4, MAP3K1, MAP3K2, MAP3K21, MAP3K7,
MAP3K9, MAP4K4, MAP7D1, MAPK1, MAPK14, MAPK1IP1L, MAPK6, MAPK9, MAPKAPK2, MAPKAPK3, MAPRE1, MARCHF6, MARCKS, MARS2, MBNL1, MCL1, MCMBP, MDH1, MDM4, MECOM, MED1, MEF2A, MET, METAP1, METTL16,
METTL2A, METTL2B, MFF, MFHAS1, MFN2, MGAT1, MGAT4A, MIA3, MID1, MIDEAS, MIER3, MIGA1, MKLN1, MLLT6, MMP16, MMP2, MOB1B, MON2, MORC3, MPHOSPH8, MRPL42, MRPS33, MSN, MSRB3, MTCL1,
MTDH, MTERF1, MTF1, MTMR12, MTMR3, MTMR6, MTPN, MTR, MTURN, MXRA7, MYLK, MYO5A, MYO9B, MYOF, NAA25, NAA30, NAB1, NAP1L5, NBN, NBR1, NCAPG, NCK1, NCKAP1, NCOA4, NDEL1,
NDRG1, NDRG3, NEBL, NEFL, NEK7, NEXMIF, NFAT5, NFIA, NFIB, NHLRC2, NHLRC3, NHSL1, NID2, NIPA2, NIPAL3, NIPSNAP2, NLK, NOB1, NONO, NOP2, NPAT, NPC2, NPEPPS, NPLOC4, NPM1,
NPNT, NPTX1, NR1D2, NR2C2, NRAS, NRBF2, NRCAM, NREP, NRGN, NRIP1, NRIP3, NRP1, NRXN3, NSD3, NSG1, NTRK2, NUCKS1, NUDT21, NUDT3, NUP58, NUTF2, OAS2, OAT, OCRL, OGA,
OGT, OLFM3, ONECUT2, OSBPL8, OTUD3, OTUD4, OTUD7B, OTULIN, PABPC1L2B, PAFAH1B1, PAK4, PALS1, PANK2, PAPOLA, PATZ1, PAWR, PBRM1, PBX3, PCDH1, PCDH20, PCDH9, PCDHGA1, PCDHGA10, PCDHGA11, PCDHGA12,
PCDHGA2, PCDHGA3, PCDHGA4, PCDHGA5, PCDHGA6, PCDHGA7, PCDHGA8, PCDHGA9, PCDHGB1, PCDHGB2, PCDHGB3, PCDHGB4, PCDHGB5, PCDHGB6, PCDHGB7, PCDHGC3, PCDHGC4, PCDHGC5, PCGF5, PCK1, PCSK6, PCSK9, PDCD6-AHRR, PDCD6IP, PDCL,
PDE4D, PDE7A, PDGFC, PDHA1, PDLIM3, PDLIM5, PDPK1, PDS5A, PDZD4, PEG10, PEX11A, PFKFB4, PFKP, PFN2, PGAP1, PGK1, PGRMC2, PHACTR2, PHF20, PHTF2, PICALM, PIK3C2A, PIK3C3, PIK3R1, PIKFYVE,
PIP4K2A, PITPNB, PJA2, PLAGL1, PLAGL2, PLAT, PLEKHB2, PLK2, PLS3, PLXNA2, PLXND1, PMAIP1, PMEPA1, PMP2, PNISR, PNKD, PNMA1, POGLUT3, POLR1F, POLR2M, POU2F1, POU3F2, PPFIA1, PPIA, PPID,
PPIL1, PPM1A, PPM1H, PPP1R12B, PPP1R15B, PPP1R26, PPP1R9A, PPP2R1A, PPP2R2C, PPP3CA, PPP3R1, PPP4R3A, PRC1, PRKCZ, PRRC2C, PRRT3, PSAT1, PSD3, PSMD11, PSME3, PTBP2, PTCH1, PTPN1, PTPRD, PTPRF,
PTPRK, PUM1, PUM2, PUS7, PWWP3A, QKI, QSER1, RAB11FIP3, RAB11FIP4, RAB14, RAB23, RAB35, RAB3C, RAB3GAP2, RAB6B, RAD21, RAD23B, RAI14, RALBP1, RAP1A, RAP1GDS1, RAP2A, RAP2C, RAPGEF1, RAPGEF2,
RAPH1, RASSF1, RASSF5, RB1CC1, RBFOX2, RBM14-RBM4, RBM23, RBM3, RBM4, RBM7, RBMS1, RC3H2, RCAN1, RCBTB1, RCC2, RCOR1, REV1, REV3L, RFK, RFX7, RFXAP, RHOQ, RHOU, RIF1, RIMS4,
RMND5A, RNF10, RNF138, RNF14, RNF141, RNF145, RNF146, RNF157, RNF19A, RNF38, RNMT, RO60, RPH3A, RPL28, RPN1, RPRD1B, RPS10-NUDT3, RRAGD, RRN3, RRP15, RSF1, RSRP1, RTF2, RTN1, RTN3,
RUFY3, RUNDC1, RUNX1T1, SACS, SAMD12, SAR1A, SART3, SASH1, SBNO1, SCAF11, SCAMP1, SCD5, SCP2, SCRN1, SEC23A, SEC61A1, SEC63, SEL1L, SEMA3C, SEPTIN10, SEPTIN11, SEPTIN3, SEPTIN4, SEPTIN9, SERBP1,
SERINC1, SERP2, SERPINE1, SERTAD2, SESN1, SESN3, SETD5, SETD7, SETX, SGPL1, SH3BP2, SH3BP5, SH3BP5L, SH3PXD2A, SHISAL1, SHPRH, SIK1, SIVA1, SIX4, SLC19A1, SLC1A2, SLC25A1, SLC25A13, SLC25A25, SLC25A36,
SLC35A2, SLC35A4, SLC35E1, SLC38A1, SLC38A2, SLC39A1, SLC39A14, SLC5A3, SLC6A15, SLC6A8, SLC7A11, SLC7A5, SLC8A1, SLC9A6, SLF2, SMAD3, SMAD5, SMARCA1, SMARCAD1, SMARCC1, SMC1A, SMIM13, SMNDC1, SNAP91, SNRK,
SNRPD3, SNX1, SNX13, SNX27, SNX5, SOCS6, SOD2, SOX13, SOX5, SP1, SPATA2L, SPC24, SPECC1L, SPIN1, SPIRE2, SPOCK1, SPOCK2, SPOPL, SPRED1, SPRY4, SPTBN1, SPTY2D1, SREK1, SRGAP3, SRSF1,
SRSF3, SSH2, SSR3, SSU72, STAG1, STAG2, STARD13, STARD4, STARD7, STAT2, STAT5B, STAU2, STC1, STIM1, STK35, STRIP1, STX1B, STX6, STXBP4, SUB1, SURF6, SV2A, SYBU, SYNCRIP, SYNJ2,
SYT4, SZRD1, TAB2, TACC2, TADA2B, TAF13, TAL1, TAOK1, TARDBP, TARS1, TBC1D23, TBCC, TBL1XR1, TCEAL4, TCERG1, TENT4A, TENT4B, TENT5A, TET3, TEX2, TFPI, TGFA, TGOLN2, THBS1, THBS2,
THSD4, THUMPD1, TIMELESS, TIMP2, TJP1, TM4SF1, TM9SF2, TMBIM6, TMCC1, TMED8, TMEM106B, TMEM130, TMEM144, TMEM151B, TMEM167A, TMEM178A, TMEM183A, TMEM209, TMEM218, TMEM41A, TMEM41B, TMEM50A, TMEM52B, TMEM68, TMEM9,
TMOD3, TMPPE, TMTC4, TMX3, TMX4, TNIK, TNKS, TNPO1, TNRC6B, TNS3, TOP2B, TOX4, TP53, TPD52, TPP1, TPPP, TRAM1, TRAPPC13, TRIM2, TRIM23, TRIM25, TRIM35, TRIM65, TRIM9, TRIO,
TRMT2B, TRPS1, TSC22D1, TSHZ1, TSPAN5, TTC14, TTC3, TUB, TUBB2A, TULP4, TWF1, UBA2, UBE2E2, UBE2E3, UBE2H, UBE2L3, UBE2N, UBE2R2, UBE2W, UBE3B, UBQLN1, UBR1, UBR3, UBR4, UBTD2,
UBTF, UBXN7, UBXN8, UCHL5, URB2, URI1, USF3, USO1, USP22, USP36, USP37, USP5, USP7, UTP25, VANGL1, VOPP1, VPS26B, WARS2, WBP1L, WDR26, WDR3, WDR82, WEE1, WFS1, WHAMM,
WIPF2, WIPI2, WSB2, WWC1, XPO1, YIPF6, YME1L1, YPEL2, YPEL5, YTHDF3, YWHAG, YWHAQ, YY1, ZBTB10, ZBTB11, ZBTB18, ZBTB20, ZBTB21, ZBTB33, ZBTB38, ZBTB43, ZC3H12C, ZC3H13, ZC3H7A, ZCCHC14,
ZCCHC3, ZDBF2, ZDHHC18, ZDHHC6, ZDHHC7, ZFC3H1, ZFHX3, ZFHX4, ZFP91, ZFR, ZFX, ZFYVE26, ZIC5, ZKSCAN8, ZMAT2, ZMYM4, ZNF136, ZNF155, ZNF207, ZNF264, ZNF275, ZNF326, ZNF331, ZNF395, ZNF430,
ZNF503, ZNF605, ZNF607, ZNF618, ZNF621, ZNF644, ZNF652, ZNF655, ZNF681, ZNF697, ZNF70, ZNF703, ZNF708, ZNF714, ZNF74, ZNF780A, ZNF827, ZRANB2, ZSWIM4

microRNA: hsa-miR-502-3p
